phosphatidylinositol 3-kinase complex, class III
Xenopus laevis, Gene Ontology annotations

A phosphatidylinositol 3-kinase complex that contains a catalytic class III phosphoinositide 3-kinase (PI3K) subunit bound to a regulatory (adaptor) subunit. Additional adaptor proteins may be present. Class III PI3Ks have a substrate specificity restricted to phosphatidylinositol (PI).

Identifier: GO:0035032
Synonyms: class III PI3K complex; phosphoinositide 3-kinase complex, class III
Parent terms: is a phosphatidylinositol 3-kinase complex
Aspect: cellular component
Evidence codes: IEA electronic annotation

Genes annotated directly (2):
- pik3r4.L (phosphoinositide-3-kinase regulatory subunit 4 L homeolog): part of, IEA
- pik3r4.S (phosphoinositide-3-kinase regulatory subunit 4 S homeolog): part of, IEA
